Organism: Macaca mulatta
Source: Gene Ontology annotations
Aspect: biological process
Evidence codes: IEA electronic annotation

Genes annotated directly (1):
- TMBIM1 (transmembrane BAX inhibitor motif containing 1): involved in, IEA

GO term: negative regulation of Fas signaling pathway
Any process that stops, prevents or reduces the frequency, rate or extent of Fas signaling pathway.
Identifier: GO:1902045
Synonyms: down regulation of Apo-1 signaling pathway; down regulation of CD95 signaling pathway; down regulation of Fas receptor signaling pathway; down regulation of Fas signaling pathway; down regulation of FasR signaling pathway; down-regulation of Apo-1 signaling pathway
Parent terms: is a negative regulation of signal transduction; is a regulation of Fas signaling pathway
Regulates: negatively regulates Fas signaling pathway
